Organism: Danio rerio
Source: FishEnrichr library GO Biological Process GeneRIF Predicted zscore
Set type: genes predicted for the term from their co-expression with genes already linked to it

Genes (102):
- alcamb (activated leukocyte cell adhesion molecule b)
- apela (apelin receptor early endogenous ligand)
- aplnrb (apelin receptor b)
- arf1 (ARF GTPase 1)
- bmp2b (bone morphogenetic protein 2b)
- brd2a (bromodomain containing 2a)
- ccm2 (CCM2 scaffold protein)
- ccnd1 (cyclin D1)
- cd180 (CD180 molecule)
- cdc25b (cell division cycle 25B)
- cdx4 (caudal type homeobox 4)
- cenpw (centromere protein W)
- cers2b (ceramide synthase 2b)
- crabp2b (cellular retinoic acid binding protein 2, b)
- csf3a (colony stimulating factor 3 (granulocyte) a)
- cxcl11.1 (C-X-C motif chemokine ligand 11, tandem duplicate 1)
- cxcl8a (C-X-C motif chemokine ligand 8a)
- cxcl8b.1 (C-X-C motif chemokine ligand 8b, tandem duplicate 1)
- ddx27 (DEAD-box helicase 27)
- ddx39ab (DExD-box helicase 39Ab)
- dhfr (dihydrofolate reductase)
- dhx16 (DEAH-box helicase 16)
- dkc1 (dyskerin pseudouridine synthase 1)
- dpy30 (dpy-30 histone methyltransferase complex regulatory subunit)
- dvl2 (dishevelled segment polarity protein 2)
- eif4ebp3l (eukaryotic translation initiation factor 4E binding protein 3, like)
- elavl1a (ELAV like RNA binding protein 1a)
- etv4 (ETS variant transcription factor 4)
- ezh2 (enhancer of zeste 2 polycomb repressive complex 2 subunit)
- fbl (fibrillarin rRNA 2'-O-methyltransferase)
- foxh1 (forkhead box H1)
- gadd45aa (growth arrest and DNA damage inducible alpha a)
- gar1 (GAR1 ribonucleoprotein)
- gata2a (GATA binding protein 2a)
- gna13b (G protein subunit alpha 13b)
- gpr132b (G protein-coupled receptor 132b)
- gsc (goosecoid)
- hdac1 (histone deacetylase 1)
- her1 (hairy-related 1)
- her5 (hairy-related 5)
- her7 (hairy and enhancer of split related-7)
- hes3 (hes family bHLH transcription factor 3)
- hspb1 (heat shock protein family B (small) member 1)
- id3 (inhibitor of DNA binding 3)
- ifi30a (IFI30 lysosomal thiol reductase a)
- il1b (interleukin 1, beta)
- il6 (interleukin 6 (interferon, beta 2))
- inpp5d (inositol polyphosphate-5-phosphatase D)
- irx7 (iroquois homeobox 7)
- kri1 (KRI1 homolog)
- lft1 (lefty1)
- manf (mesencephalic astrocyte-derived neurotrophic factor)
- mdm2 (MDM2 proto-oncogene)
- metap2b (methionyl aminopeptidase 2b)
- mmp13a.1 (matrix metallopeptidase 13a, tandem duplicate 1)
- mych (myelocytomatosis oncogene homolog)
- nherf1a (NHERF family PDZ scaffold protein 1a)
- nog1 (noggin 1)
- nop10 (NOP10 ribonucleoprotein homolog (yeast))
- nucleolin (nucleolin multifunctional protein)
- nxt2 (nuclear transport factor 2-like export factor 2)
- ocrl (OCRL inositol polyphosphate-5-phosphatase)
- pip5k1aa (phosphatidylinositol-4-phosphate 5-kinase, type I, alpha, a)
- pmaip1 (phorbol-12-myristate-13-acetate-induced protein 1)
- polr1c (RNA polymerase I and III subunit C)
- polr1d (RNA polymerase I and III subunit D)
- pou5f3 (POU domain, class 5, transcription factor 3)
- ptbp1a (polypyrimidine tract binding protein 1a)
- rac1a (Rac family small GTPase 1a)
- rac2 (Rac family small GTPase 2)
- rap1aa (RAP1A, member of RAS oncogene family a)
- rap1b (RAP1B, member of RAS oncogene family)
- rbp7a (retinol binding protein 7a, cellular)
- rer1 (retention in endoplasmic reticulum sorting receptor 1)
- rgs2 (regulator of G protein signaling 2)
- rnpc3 (RNA-binding region (RNP1, RRM) containing 3)
- ror2 (receptor tyrosine kinase-like orphan receptor 2)
- sae1 (SUMO1 activating enzyme subunit 1)
- sall4 (spalt-like transcription factor 4)
- sfrp1a (secreted frizzled-related protein 1a)
- slc43a1a (solute carrier family 43 member 1a)
- slc7a7 (solute carrier family 7 member 7)
- smad3b (SMAD family member 3b)
- snai1a (snail family zinc finger 1a)
- snu13b (SNU13 homolog, small nuclear ribonucleoprotein b (U4/U6.U5))
- snw1 (SNW domain containing 1)
- sox19a (SRY-box transcription factor 19a)
- sox3 (SRY-box transcription factor 3)
- sp5l (Sp5 transcription factor-like)
- stm (starmaker)
- szl (sizzled)
- tbx16 (T-box transcription factor 16)
- tdgf1 (teratocarcinoma-derived growth factor 1)
- tlr5b (toll-like receptor 5b)
- tnfb (tumor necrosis factor b (TNF superfamily, member 2))
- tp53 (tumor protein p53)
- trappc11 (trafficking protein particle complex subunit 11)
- trpv1 (transient receptor potential cation channel, subfamily V, member 1)
- tsen54 (TSEN54 tRNA splicing endonuclease subunit)
- tspan36 (tetraspanin 36)
- twsg1a (twisted gastrulation BMP signaling modulator 1a)
- vox (ventral homeobox)

Set: digestive tract development (GO:0048565)
